GO term: lambdoid suture morphogenesis
Species: Rattus norvegicus
Database: Gene Ontology annotations
Description: The process in which the lambdoid suture is generated and organized.
Identifier: GO:0060366
Parent terms: is a cranial suture morphogenesis
Aspect: biological process
Evidence codes: ISO sequence orthology

Genes annotated directly (1):
- Gli3 (GLI family zinc finger 3): acts upstream of or within, ISO
